# purine ribonucleoside salvage

Organism: Homo sapiens
Source: Gene Ontology annotations
Aspect: biological process
Evidence codes: IBA biological aspect of ancestor; IEA electronic annotation; IMP mutant phenotype

Any process which produces a purine nucleoside from derivatives of it, without de novo synthesis.

Genes annotated directly (4):
- ADK (adenosine kinase): involved in, IEA
- HPRT1 (hypoxanthine phosphoribosyltransferase 1): involved in, IMP PMID:9824441; IEA
- PGM2 (phosphoglucomutase 2): involved in, IBA
- PRTFDC1 (phosphoribosyl transferase domain containing 1): involved in, IEA

Identifier: GO:0006166
Parent terms: is a purine-containing compound salvage; is a nucleoside salvage; is a purine ribonucleoside biosynthetic process
